Gene list: r2 part of trigeminal transition zone
Species: Mus musculus
Database: Enrichr library Allen Brain Atlas
Set type: genes expressed above or below the brain average in a brain structure
Resource: http://www.brain-map.org/

Up-regulated or higher (301):
Samd4, Chpf, Ufm1, Zmym1, Kctd10, Trabd, Lrp2bp, Hbp1, Irak3, Atp1a4, Eci2, Tbx15, Ufd1, Mafb, Kctd15, Prps2, Cops9, Triap1, Nsun3, Pglyrp2, Gpaa1, P2rx6, Abcc10, Ubr7, Snrnp48,
Card9, Rhobtb1, Itgb3bp, Elmod3, Fbxo40, Pals1, Khk, Dcaf5, Fbxo24, Tnfsf13b, Tcf15, Cst8, Ap1m1, Pfn3, Tchp, Gemin7, Apobr, Colec10, Gdap2, Cpvl, P2ry2, C5ar1, Arfgef2, ZNF449, Hccs,
Fermt3, Frat2, Vipr2, Sdf2, Slc41a3, Isg20l2, Slc10a7, Pkn3, LOC101928991, Myadml2, Mtap, Ddx19b, Mynn, Tuft1, Gsc, Hmg20b, Hmgxb4, Syt3, Ccr3, Zfp654, ZNF454, Traf3ip3, Dusp12, Srpra, Phospho1,
Uts2, Pcdhgb5, Septin14, Anxa9, Itga9, Hesx1, Ggh, Pemt, Pstpip2, Rbak, Kazald1, KIAA1407, Thg1l, Jak1, Zdhhc3, Jmy, Smc1a, Cmc1, Glyat, Mrpl37, Fkbp10, Surf2, Evi2a, Mtf2, Itpr2,
Kcnj13, Gen1, C8ORF76, Lmod2, Tnfrsf13b, Ramac, H1f6, Ankib1, Tal2, Pstk, C1ORF159, Hspb2, C19ORF10, Prap1, Cyb5r2, Krtdap, Gcsh, Xaf1, Parva, Idua, Abca9, Taf3, Rhbdd3, Esrp2, Sun5,
Helq, Coq10a, Dll4, Mtor, Ubqlnl, Dok7, Kcnq4, Nol9, Pms2, Foxi3, Wdr59, Tmem238, Tmem207, Esyt1, Thoc1, Rnaseh2b, Dpys, Hgsnat, Mipol1, Cast, Hhatl, Zfp689, Mrps2, L3mbtl4, Tsen15,
Odad3, Ano7, Zc3hc1, Coq6, Pwwp3a, Dis3l, C2cd2, CST9L, Gfod2, Atp5mf, F9, Haus3, Nat9, Arhgap9, Itga3, Bltp3a, Tsfm, Chchd7, Ptpmt1, H2aj, Qrsl1, Taf4b, Rnase6, Nacc2, Kctd8,
Plcd4, Erich1, Dffa, Itgb1bp2, B4galnt3, Kif3a, Lipa, Zfp212, Myo6, Polg2, Phox2b, Ank1, Dmrt3, Ubxn2a, Usp25, Mto1, Cfap263, Slc38a9, Mbnl3, Cr1l, Bpifc, Tgfbrap1, Bcl7b, Bcas1, Rabgef1,
Fchsd2, Lman2, Rpgrip1l, Osbpl6, Pigz, Apex1, Mms22l, Lmbrd1, Glud1, Cgrrf1, Actbl2, Zmat1, Nectin4, Pear1, Cdca7, Cgnl1, Pthlh, Rabl2, Coasy, Reep4, Timm8a1, Fgf23, Adcy4, Tspo2, Iqcf5,
Gsr, Fut7, Atg5, Eaf1, Fbln7, Dmp1, Pde12, Myo10, Tbc1d5, Cep290, Nit1, Adamts15, Psmd5, Mbnl1, Adamts14, Taf1a, Orai3, Sarm1, SERHL2, Syncrip, Mrap2, Asb17, Myom2, Taf6l, Golph3,
Adam32, Itga2, Clec4a2, Ctnnal1, Daxx, Mrpl47, Eif1ad, Spr, Phtf1, Prpf4, Fam8a1, Pla2g12a, Hibch, Gimap1-gimap5, Ppp1r3f, Rftn2, Ankrd16, S100a3, C1ORF116, Cpm, Wdr19, Serpine1, Trex2, Trpm2, Pi4k2a,
Tekt4, Kcnip1, Mta3, Zc3h12c, Ak8, Clic3, Paqr4, Nhlrc3, Grin2d, Nr1i3, Tnk2, Pcolce2, LOC102723545, Slc36a4, Emid1, Megf11, Hapln1, Gp1ba, Glrx, Hars1, Blvra, Ints2, Tyw1, Cblc, Capn2,
Dmc1

Down-regulated or lower (300):
Abcb4, Ablim3, Actl7b, Actn2, Acvr1c, Adamtsl1, Aebp1, Agbl1, Aicda, Ak4, Alg9, Amz1, Ankrd1, Arl15, Arsj, Ascl1, Avl9, Bcl9, Bex4, Boll, Bpifa1, Brip1, Btbd16, Btg3, C11ORF85,
C11ORF94, C12ORF56, C14ORF119, C16ORF78, C17ORF104, C1ORF50, C2cd4a, C3ORF52, C6ORF15, Cabp5, Cacna2d1, Cacna2d4, Card6, Cbll1, Cby1, Ccdc180, Ccdc27, Ccnd1, Ccne2, Ccr6, Cdc6, Cdh1, Cdh11, Cel, Cfap251,
Cgref1, Cideb, Clcc1, Clcnkb, Cldn4, Clrn3, Cmklr2, Cnot6, Col25a1, Col8a1, Cpne2, Cpne5, Cpsf6, Crip1, Crisp1, CSHL1, Cul7, Cxcr4, Cyp17a1, Cyyr1, Dapk2, Dapl1, Dapp1, Dedd2, Dennd10,
Dnase1, Doc2a, Dppa2, Dram1, DUSP13, Dusp2, Ebi3, Eef1b2, Ehhadh, Eif4enif1, Eno4, Ephx3, Epsti1, Ercc8, Exoc6, Fads2, Fam181b, Fam76a, Fancb, Fancc, Fbxw4, Fcgr2b, Flrt1, Fosb, Fsd1l,
Gata6, Gldc, Gnb4, Gnrh1, Gpc3, Gpr179, Gstm1, Gucy1b1, Hoxa6, Hoxb13, Hpcal4, Hspa12b, Id2, Ifne, Igsf8, Il16, Irf6, Irf7, Irf8, Irx1, Jund, Kcnh6, Klf6, Klhdc8b, Las1l,
Lcn6, Ldha, Lhfpl1, Lingo2, LOC101929327, Lrrc52, Lrrc8d, Ltbp1, Lzic, Mageb16, Mcfd2, Mdfi, Med7, Mesp2, Mmp21, Morn1, Mrgprg, Mrpl14, Mtch1, Mycbp, Mycbpap, Myh13, Myl12b, Myod1, Mzf1,
Nanog, Nfkbil1, Nlrc5, Nlrp12, Npas2, Nudt6, Nupr1, Omd, Omp, Or10q1, OR1S1, OR4C45, Or4k1, Or4m1, Or51d1, Or56a3, Or5a1, Or8d4, Otx1, Oxgr1, P2rx2, Pard6g, Pcca, Pcdhga2, Pcsk4,
Pdcd1, Pdyn, Pdzrn4, Pfn4, Pgk2, Pkd1l2, Pkia, Pkp4, Pla1a, Plac1, Pnrc2, Poglut2, Postn, Pou5f1, Ppef1, Ppef2, Prph2, Ptx3, Qpct, Qprt, Ramp2, Rassf1, Raver1, Rbm4b, Rcn1,
Reg3g, Rfesd, Rgsl1, Ripply2, Zfp36, Rnf186, Rnf2, Rpl30, Rpl3l, Rpl7l1, Rsad2, RSPH3, Samd11, Sap30bp, Scn3b, Scn7a, Serpinb11, Sestd1, Sh2d1a, Shisa2, Slc13a2, Slc1a3, Slc1a7, Slc22a15, Slc25a18,
Slc25a44, Slc2a13, Slc35d1, Slc35d2, Slc39a6, Slc44a5, Slc4a1, Slc4a1ap, Slc5a12, Snap29, Spint2, Srd5a1, Srd5a2, Srpk3, Stag2, Steap3, Ston1, Suclg2, Susd5, Syce1, Syce3, Tapbpl, Tcp11l2, Tdg, Tfap2c,
Tfap2d, Themis, Thsd4, Thumpd1, Tlcd2, TMEM110-MUSTN1, Tmem119, Tmem150a, Tmem164, Tmem171, Tmem176b, Tmem236, Tmem38a, Tmem47, Tmem53, Tnc, Tnfaip8l1, Tnfrsf8, Tnfsf15, Tnfsf18, Toe1, Tom1, Tpsg1, Trim21, Trim27,
Trim8, Trp73, Trpm6, Tsga13, Tspan10, Tspan15, Tube1, Ucp1, Ugt1a1, Umod, Unc5d, Upf1, Uqcrq, Vsig8, Wdr86, Xbp1, Xkr5, Zbtb8a, Zdhhc12, Zfp263, Zfp354a, Zfp667, Zfp711, ZNF286A, Zw10
